Organism: Mus musculus
Source: Enrichr library MGI Mammalian Phenotype Level 4 2024
Set type: genes associated with a phenotype
Resource: http://www.informatics.jax.org/

Genes (69):
Ache Acta1 Afg3l2 Agl Ar Arid1b Asnsd1 Aspa Cacna1a Cfl2 Cntf Cntnap1 Col13a1 Col6a1 Dmd Dnm2 Dok7 Dst Epm2a Fbn2 Fig4 Fkrp Gaa Gars1 Hexb
Hottip Htra2 Jsrp1 Klhl40 Lama2 Ldb3 Limch1 Lmna Lmod3 Mcm2 Mettl21c Mgrn1 Mocs2 Psap Musk Mybpc2 Myh1 Myh4 Mymx Neb Nfatc3 Npl Cnp Pax7 Pdxp
Pex5 Plpp7 Ppard Prkab2 Pmp22 Rapsn Rsph9 Ryr1 Sacs Scn4a Scn8a Sco2 Selenos Slc34a1 Slc6a8 Sms Stim1 Usp14 Vcp

Gene set: Muscle Weakness MP:0000747
